Exhasuted CD8+ T cell, Undefined, Basal cell carcinoma
Homo sapiens, CellMarker 2.0

Papers: Clonal replacement of tumor-specific T cells following PD-1 blockade. Nature medicine 2019 (PMID 31359002)
Tissue: Undefined
Condition: Basal cell carcinoma

Marker genes (2):
- ENTPD1 (ectonucleoside triphosphate diphosphohydrolase 1): reported as CD39; experiment (PMID 31359002)
- ITGAE (integrin subunit alpha E): reported as CD103; experiment (PMID 31359002)
